# inositol metabolic process

Organism: Rattus norvegicus
Source: Gene Ontology annotations
Aspect: biological process
Evidence codes: IBA biological aspect of ancestor; ISO sequence orthology; ISS sequence or structural similarity

The chemical reactions and pathways involving inositol, 1,2,3,4,5,6-cyclohexanehexol, a growth factor for animals and microorganisms.

Genes annotated directly (6):
- Impa1 (inositol monophosphatase 1): involved in, IBA
- Impa2 (inositol monophosphatase 2): involved in, IBA
- Itpka (inositol-trisphosphate 3-kinase A): acts upstream of or within, ISO
- Mecp2 (methyl CpG binding protein 2): acts upstream of or within, ISO
- Ppip5k1 (diphosphoinositol pentakisphosphate kinase 1): involved in, ISS; ISO
- Slc5a3 (solute carrier family 5 member 3): acts upstream of or within, ISO

Further genes annotated to more specific terms (2):
- Miox (myo-inositol oxygenase)
- Isyna1 (inositol-3-phosphate synthase 1)

Identifier: GO:0006020
Synonyms: inositol metabolism; vitamin Bh metabolic process; vitamin Bh metabolism
Parent terms: is a polyol metabolic process
Child terms with annotated genes: inositol biosynthetic process (3); inositol catabolic process (1)
